MXD4 (MAX dimerization protein 4)
Homo sapiens, ChEA3 tissue library, muscle

Content: genes co-expressed with the factor in samples of this tissue

Co-expressed genes (300):
TSPAN4 SDF4 OSBPL5 MGAT1 MXRA8 GRN EHD2 SSH3 LRP10 PIP5K1C EFEMP2 SLC39A13 TNFRSF1A MAN2B1 TRADD SGSH CORO1B HS1BP3 IKBKG SMPD1 GJD3 MGAT4B NAGLU EMILIN1 SLC35B2
HPS1 CD81 EVA1B RBCK1 TMEM115 ARSA MAPK3 NUMBL LAMP1 NADK CDIPT FKBP8 CAPN1 TRIP6 PIK3R2 GNL1 RHBDF1 PCOLCE NPR2 CYB5R3 GPR108 G6PD CNOT12 ZDHHC8 RARG
SCAMP4 ZDHHC1 NHLRC4 AP2A1 MAN2B2 PLEKHO2 SLC10A3 DGKQ SLC45A1 MARVELD1 SNX33 GNAI2 CNP CLSTN1 SHKBP1 PEPD YIPF3 LMF2 PPM1M CHPF2 TMEM256-PLSCR3 FBXL9P RNH1 IDUA NFATC4
TIMP2 CLIP3 B3GNT9 ANKRD53 SORBS3 SLC38A10 HDAC7 VAT1 MINK1 PLBD2 PGLS TFE3 WIPI2 RECK MRGPRF CLCN7 SLC2A10 SLC35H1 CTSA RAB34 LOXL1 PLD2 NUCB1 MAPK7 EML3
MPG TPP1 ABL1 RABAC1 BASP1 ZC3H7B LDOC1 ATP8B2 TWSG1 GRINA COL6A2 LTBR TPRA1 JOSD2 GBA1 MAN1B1 EPS8L2 CAPN5 C6orf89 FGFR1 SYDE1 MAPK11 BAX CRTAP RPS6KA2
AMDHD2 CYBC1 GPR137 STAT6 CREB3L1 SHISA5 ETHE1 TRAF7 IP6K1 RAB5C CD151 GAS2L1 CERCAM HGSNAT CHMP1A RP11-100G15.7 MMP2 EGLN2 RAB13 C17orf100 NUDT18 TM9SF1 IGFBP4 P3H3 GNA12
CBLN3 AP5Z1 GPSM1 NR2F1 NAGPA MDGA1 APC2 RPS6KA4 FOXF2 FBLN5 DAP MEIS3P1 RETREG2 RRAS TBC1D2B GPX1 RNPEP SPON2 VASN MOSPD3 LZTS2 PGM5P4 PRSS12 DCTN1 PIGT
SLC75A1 CHST14 NAALADL1 POFUT2 MTX1 TCIRG1 MRC2 ADGRA2 CALHM2 BACE1 CAMK2N1 ARHGEF1 CTTN LAYN GJC2 ABCC1 WFS1 ZYX TBC1D9B SOCS1 SLC67A1-AS GUK1 OTUD5 FDXR PLPPR2
ARAP1 RP11-579D7.8 SLC35C1 QSOX1 MMP17 EPAS1 PPP1R12C GLMP STX10 METRNL LZTR1 TPD52L2 TMEM184B CANT1 PCDHGA12 GRK5 TBC1D20 PIANP CD99 TCF21 MVP TPST1 GNPTG TAGLN2 TTC7A
NKX6-1 CACNB3 GPR176 B4GALT7 GALNT2 CDC42EP2 WIZ PLPP3 GNB2 RHOG SCARF2 GAS6 STX5 TEKTIP1 JDP2 FAM20C RIN3 SMARCD2 CDC42EP5 NPDC1 FOXQ1 PODN POLR2E NLGN2 KIAA0930
MMP24OS ABHD14B CAVIN3 CDC42EP4 PRRT1 PDLIM2 DNAJC5 RTL8C ADAM33 ADM FNDC11 RAB11FIP5 ADAM15 ENKD1 LTBP4 TSPO TWIST2 FAM174C RAB35 SNX17 HMG20B MBTPS1 RUSF1 CYGB KCND1
YIPF2 NIBAN2 LMF1 RAB3IL1 ABC13-48559800H2.1 HEXB APMAP CNN2 SLC39A1 TCF25 DGCR2 SLC1A5 VKORC1 PI4K2A COL6A1 NBL1 PRRX2 ERGIC1 NCSTN RRBP1 SNX8 SLC25A1 ST6GALNAC6 ARPC1B C1S
